Organism: Homo sapiens
Source: miEAA, miRPathDB GO Biological process mature

microRNAs (9):
hsa-miR-101-3p, hsa-miR-125a-5p, hsa-miR-125b-5p, hsa-miR-144-3p, hsa-miR-21-5p, hsa-miR-29a-3p, hsa-miR-29b-3p, hsa-miR-29c-3p, hsa-miR-7153-3p

microRNA set: positive regulation of oxidative stress-induced neuron death
